GO term: negative regulation of lipid transport
Species: Gallus gallus
Database: Gene Ontology annotations
Description: Any process that stops, prevents, or reduces the frequency, rate or extent of the directed movement of lipids into, out of or within a cell, or between cells, by means of some agent such as a transporter or pore.
Identifier: GO:0032369
Synonyms: down regulation of lipid transport; down-regulation of lipid transport; downregulation of lipid transport
Parent terms: is a regulation of lipid transport; is a negative regulation of transport; is a negative regulation of lipid localization
Regulates: negatively regulates lipid transport
Child terms with annotated genes: negative regulation of sterol transport (4); negative regulation of intracellular lipid transport (1); negative regulation of fatty acid transport (4); negative regulation of steroid hormone secretion (2)
Aspect: biological process
Evidence codes: IEA electronic annotation

Genes annotated directly (3):
- ITGB3 (integrin subunit beta 3): involved in, IEA
- NR1H3 (nuclear receptor subfamily 1 group H member 3): involved in, IEA
- ITGAV (integrin subunit alpha V): involved in, IEA

Further genes annotated to more specific terms (10):
A0A8V0YJ50, ADIPOQ, THBS1, PCSK9, SHH, EGF, FIS1, KCNK9, CRY2, LOC101750560
